ISOQUINOLINE-1,3(2H,4H)-DIONE
Homo sapiens, DGIdb

Targets (8):
- CASP9 (caspase 9): DTC
- RAPGEF3 (Rap guanine nucleotide exchange factor 3): DTC
- CASP6 (caspase 6): DTC
- CASP3 (caspase 3): DTC
- SENP8 (SUMO peptidase family member, NEDD8 specific): DTC
- TARDBP (TAR DNA binding protein): DTC
- CASP7 (caspase 7): DTC
- CASP8 (caspase 8): DTC
